# nucleoside transmembrane transporter activity

Organism: Candida tropicalis MYA-3404
Source: Gene Ontology annotations
Aspect: molecular function
Evidence codes: IEA electronic annotation

Enables the transfer of a nucleoside, a nucleobase linked to either beta-D-ribofuranose (ribonucleoside) or 2-deoxy-beta-D-ribofuranose, (a deoxyribonucleotide) from one side of a membrane to the other.

Genes annotated directly (1):
- CTRG_00106 (nucleoside transmembrane transporter): enables, IEA

Further genes annotated to more specific terms (2):
CNT, NUP

Identifier: GO:0005337
Parent terms: is a nucleobase-containing compound transmembrane transporter activity; is a carbohydrate derivative transmembrane transporter activity
Child terms with annotated genes: nucleoside:sodium symporter activity (1); nucleoside transmembrane transporter activity, against a concentration gradient (1); nucleoside:proton symporter activity (1)
